Organism: Homo sapiens
Source: DSigDB
Evidence: approved drug, PubChem bioassay activity

Targets (4):
- DRD2 (dopamine receptor D2)
- DRD3 (dopamine receptor D3)
- DRD4 (dopamine receptor D4)
- KCNH2 (potassium voltage-gated channel subfamily H member 2): Potency 10.0 uM

Compound: Ropinirole hydrochloride
